4-HYDROXYESTRADIOL
Homo sapiens, DSigDB

Evidence: ChEMBL activity

Targets (6):
- BAZ2B (bromodomain adjacent to zinc finger domain 2B): Potency 56234.1 nM
- GAA (alpha glucosidase): Potency 8844.5 nM
- KDM4A (lysine demethylase 4A): Potency 8912.5 nM
- KDM4E (lysine demethylase 4E): Potency 1412.5 nM
- MAPT (microtubule associated protein tau): Potency 14125.4 nM
- MPI (mannose phosphate isomerase): IC50 29007.0 nM
